TG(18:3(6Z,9Z,12Z)/22:5(7Z,10Z,13Z,16Z,19Z)/18:3(9Z,12Z,15Z))
Homo sapiens, Harmonizome dataset HMDB Metabolites of Enzymes

Link: http://www.hmdb.ca/metabolites/HMDB53230
Set type: metabolite
Association: protein-metabolite associations by manual literature curation
Measurement: association by literature curation

Genes (34):
APOA1, APOA4, APOA5, APOB, APOC3, APOE, CD36, CEL, CES1, CETP, CPT1A, CPT1B, CPT2, DGAT1, DGAT2, LIPA, LIPC, LIPE, LIPF, LIPG, LPL, MGLL, MOGAT1, MOGAT2, MOGAT3,
MTTP, P4HB, PLB1, PNLIP, PNLIPRP1, PNLIPRP2, PNPLA3, PNPLA4, SLC27A1
